# optic chiasm

Organism: Danio rerio
Source: FishEnrichr library Phenotype GeneRIF Predicted zscore
Set type: genes predicted for the term from their co-expression with genes already linked to it

Genes (57):
- appa (amyloid beta precursor protein a)
- appb (amyloid beta precursor protein b)
- atat1 (alpha tubulin acetyltransferase 1)
- bhlhe22 (basic helix-loop-helix family, member e22)
- cacna1aa (calcium voltage-gated channel subunit alpha1 Aa)
- cacng2a (calcium voltage-gated channel auxiliary subunit gamma 2a)
- ccl25b (C-C motif chemokine ligand 25b)
- ccn2a (cellular communication network factor 2a)
- clstn1 (calsyntenin 1)
- cntn1b (contactin 1b)
- cntn2 (contactin 2)
- cyp26b1 (cytochrome P450 family 26 subfamily B member 1)
- ddc (dopa decarboxylase)
- diaph2 (diaphanous related formin 2)
- dpysl2b (dihydropyrimidinase like 2b)
- dpysl3 (dihydropyrimidinase like 3)
- entpd5a (ectonucleoside triphosphate diphosphohydrolase 5a)
- fez1 (fasciculation and elongation protein zeta 1 (zygin I))
- fgfr2 (fibroblast growth factor receptor 2)
- glra1 (glycine receptor, alpha 1)
- id2a (inhibitor of DNA binding 2a)
- ihhb (Indian hedgehog signaling molecule b)
- inab (internexin neuronal intermediate filament protein, alpha b)
- irx1b (iroquois homeobox 1b)
- kctd12.1 (potassium channel tetramerization domain containing 12, tandem duplicate 1)
- kidins220b (kinase D interacting substrate 220b)
- kif1b (kinesin family member 1B)
- ldb2a (LIM domain binding 2a)
- lrp2a (low density lipoprotein receptor-related protein 2a)
- mab21l1 (mab-21-like 1)
- mespbb (mesoderm posterior bb)
- msi2b (musashi RNA-binding protein 2b)
- ncam1a (neural cell adhesion molecule 1a)
- ndrg4 (NDRG family member 4)
- nr2f2 (nuclear receptor subfamily 2, group F, member 2)
- ntrk3a (neurotrophic tyrosine kinase, receptor, type 3a)
- olfm1b (olfactomedin 1b)
- plxna2 (plexin A2)
- ren (renin)
- robo1 (roundabout, axon guidance receptor, homolog 1 (Drosophila))
- robo3 (roundabout, axon guidance receptor, homolog 3 (Drosophila))
- shha (sonic hedgehog signaling molecule a)
- shhb (sonic hedgehog signaling molecule b)
- shox (shox homeobox)
- slc26a6l1 (solute carrier family 26 member 6, like 1)
- slc4a2a (solute carrier family 4 member 2a)
- slc4a4a (solute carrier family 4 member 4a)
- slc6a5 (solute carrier family 6 member 5)
- slit3 (slit homolog 3 (Drosophila))
- sox4a (SRY-box transcription factor 4a)
- sox5 (SRY-box transcription factor 5)
- sparc (secreted protein, acidic, cysteine-rich (osteonectin))
- sptan1 (spectrin alpha, non-erythrocytic 1)
- tbcd (tubulin folding cofactor D)
- tcf7l2 (transcription factor 7 like 2)
- vat1 (vesicle amine transport 1)
- zic2a (zic family member 2 (odd-paired homolog, Drosophila), a)
